Organism: Homo sapiens
Source: Enrichr library PFOCR Pathways 2023
Set type: genes read from a pathway figure of a published paper
Resource: https://pfocr.wikipathways.org/

Genes (17):
IL10, SGK1, CCNG2, CRK, IL7R, CCNB2, PYGB, PRKAA1, PPARGC1A, GYS2, MAPK1, CBL, PPP1R3A, CDKN1A, FASLG, STAT3, CCND1

Gene set: PMC4928090 F4
Study: PMC4928090
